Organism: Homo sapiens
Source: miEAA, GO Annotations indirect mature

microRNAs (72):
- hsa-miR-1276
- hsa-miR-4254
- hsa-miR-3690
- hsa-miR-411-5p
- hsa-miR-3654
- hsa-miR-410-3p
- hsa-miR-6826-5p
- hsa-miR-4686
- hsa-miR-378d
- hsa-miR-455-5p
- hsa-miR-539-5p
- hsa-miR-4423-5p
- hsa-miR-4773
- hsa-miR-378c
- hsa-miR-7844-5p
- hsa-miR-340-5p
- hsa-miR-378b
- hsa-miR-5196-5p
- hsa-miR-20a-5p
- hsa-miR-3133
- hsa-miR-5680
- hsa-miR-3149
- hsa-miR-5590-3p
- hsa-miR-378f
- hsa-miR-6083
- hsa-miR-9-5p
- hsa-miR-4735-5p
- hsa-miR-1227-3p
- hsa-miR-215-5p
- hsa-miR-2276-3p
- hsa-let-7b-5p
- hsa-miR-378a-3p
- hsa-miR-5687
- hsa-miR-4772-3p
- hsa-miR-1277-5p
- hsa-miR-7151-3p
- hsa-miR-197-3p
- hsa-miR-190a-3p
- hsa-miR-527
- hsa-miR-142-5p
- hsa-miR-4673
- hsa-miR-5584-5p
- hsa-miR-6501-5p
- hsa-miR-6740-3p
- hsa-miR-4803
- hsa-miR-4715-3p
- hsa-miR-766-3p
- hsa-miR-4511
- hsa-miR-34a-5p
- hsa-miR-6872-3p
- hsa-miR-942-5p
- hsa-miR-744-3p
- hsa-miR-192-5p
- hsa-miR-6069
- hsa-miR-378e
- hsa-miR-4645-5p
- hsa-miR-5011-5p
- hsa-miR-378i
- hsa-miR-4747-5p
- hsa-miR-590-3p
- hsa-miR-3925-3p
- hsa-miR-4775
- hsa-miR-518a-5p
- hsa-miR-4438
- hsa-miR-6837-3p
- hsa-miR-422a
- hsa-miR-378h
- hsa-miR-583
- hsa-miR-519e-5p
- hsa-miR-515-5p
- hsa-miR-148b-3p
- hsa-miR-4311

microRNA set: protein kinase D signaling (GO:0089700)
